# basement membrane organization

Organism: Sus scrofa
Source: Gene Ontology annotations
Aspect: biological process
Evidence codes: IBA biological aspect of ancestor; IEA electronic annotation

A process that is carried out at the cellular level which results in the assembly, arrangement of constituent parts, or disassembly of the basement membrane.

Genes annotated directly (2):
- PHLDB1 (pleckstrin homology like domain family B member 1): involved in, IBA; IEA
- PHLDB2 (pleckstrin homology like domain family B member 2): involved in, IBA; IEA

Genes annotated directly: involved in, IEA (7):
- COL4A1 (collagen type IV alpha 1 chain)
- FERMT1 (FERM domain containing kindlin 1)
- FLRT2 (fibronectin leucine rich transmembrane protein 2)
- HMCN1 (hemicentin 1)
- ITGB1 (integrin subunit beta 1)
- PRICKLE1 (prickle planar cell polarity protein 1)
- PXDN (peroxidasin)

Further genes annotated to more specific terms (7):
CTSS, LAMB1, LAMB2, LAMB3, LAMB4, MEGF9, NTN4

Identifier: GO:0071711
Synonyms: basement membrane organisation
Parent terms: is a extracellular matrix organization
Child terms with annotated genes: basement membrane disassembly (1); basement membrane assembly (7)
